Organism: Homo sapiens
Source: Enrichr library PFOCR Pathways 2023
Set type: genes read from a pathway figure of a published paper
Resource: https://pfocr.wikipathways.org/

Genes (18):
MDM2, PI3, BCR, CD19, GFAP, RHEB, NPB, EIF4B, NCSTN, BAD, MTOR, RBL2, EIF4E, RAF1, SYK, PTEN, STAM, TSC1

Gene set: PMC5291375 F7
Study: PMC5291375
